GO term: ceramide metabolic process
Species: Drosophila melanogaster
Database: Gene Ontology annotations
Description: The chemical reactions and pathways involving ceramides, any N-acylated sphingoid.
Identifier: GO:0006672
Synonyms: ceramide metabolism
Parent terms: is a sphingolipid metabolic process
Child terms with annotated genes: glycosylceramide metabolic process (5); ceramide biosynthetic process (15); ceramide catabolic process (5)
Aspect: biological process
Evidence codes: IBA biological aspect of ancestor; IEA electronic annotation; IMP mutant phenotype

Genes annotated directly (5):
- bwa (brain washing): involved in, IEA
- CDase (Ceramidase): involved in, IEA
- Cerk (Ceramide kinase): involved in, IMP PMID:22069480
- Mulk (Multi-substrate lipid kinase): involved in, IMP PMID:22069480
- ORMDL (Orosomucoid 1-like): involved in, IBA

Further genes annotated to more specific terms (17):
Gba1a, CG15533, lace, nSMase, SMSr, schlank, CG33090, Fa2h, ifc, GlcT, Gba1b, CG6962, Spt-I, alpha4GT2, CG3376, CG15534, CG16935
